DANUSERTIB
Homo sapiens, Probes & Drugs

Targets (79):
- ABL1 (ABL proto-oncogene 1, non-receptor tyrosine kinase): biochemical pActivity 7.86
- ABL2 (ABL proto-oncogene 2, non-receptor tyrosine kinase): biochemical pActivity 8.0
- ACVR1 (activin A receptor type 1): biochemical pActivity 6.28
- ACVR1B (activin A receptor type 1B): biochemical pActivity 6.28
- AURKA (aurora kinase A): inhibitor; biochemical pActivity 7.89
- AURKB (aurora kinase B): inhibitor; biochemical pActivity 7.1
- AURKC (aurora kinase C): inhibitor; biochemical pActivity 7.21
- BCR (BCR activator of RhoGEF and GTPase): biochemical pActivity 8.3
- BTK (Bruton tyrosine kinase): biochemical pActivity 5.83
- CAMKK2 (calcium/calmodulin dependent protein kinase kinase 2): biochemical pActivity 6.28
- CDK2 (cyclin dependent kinase 2): biochemical pActivity 6.33
- CDK3 (cyclin dependent kinase 3): biochemical pActivity 6.06
- CDK7 (cyclin dependent kinase 7): biochemical pActivity 6.97
- DDR1 (discoidin domain receptor tyrosine kinase 1): biochemical pActivity 6.85
- DDR2 (discoidin domain receptor tyrosine kinase 2): biochemical pActivity 6.07
- EPHA2 (EPH receptor A2): biochemical pActivity 7.62
- EPHA4 (EPH receptor A4): biochemical pActivity 6.8
- EPHA5 (EPH receptor A5): biochemical pActivity 7.06
- EPHA7 (EPH receptor A7): biochemical pActivity 7.4
- EPHB2 (EPH receptor B2): biochemical pActivity 7.2
- EPHB3 (EPH receptor B3): biochemical pActivity 6.76
- EPHB4 (EPH receptor B4): biochemical pActivity 7.75
- EPHB6 (EPH receptor B6): biochemical pActivity 6.78
- ERCC2 (ERCC excision repair 2, TFIIH core complex helicase subunit): biochemical pActivity 6.87
- FER (FER tyrosine kinase): biochemical pActivity 6.15
- FES (FES proto-oncogene, tyrosine kinase): biochemical pActivity 6.23
- FGFR1 (fibroblast growth factor receptor 1): biochemical pActivity 7.21
- FLT3 (fms related receptor tyrosine kinase 3): biochemical pActivity 6.01
- FLT4 (fms related receptor tyrosine kinase 4): biochemical pActivity 6.79
- FRK (fyn related Src family tyrosine kinase): biochemical pActivity 6.95
- FYN (FYN proto-oncogene, Src family tyrosine kinase): biochemical pActivity 7.62
- HCK (HCK proto-oncogene, Src family tyrosine kinase): biochemical pActivity 6.86
- JAK2 (Janus kinase 2): biochemical pActivity 6.82
- KDR (kinase insert domain receptor): biochemical pActivity 6.37
- KIT (KIT proto-oncogene, receptor tyrosine kinase): biochemical pActivity 6.39
- LCK (LCK proto-oncogene, Src family tyrosine kinase): biochemical pActivity 6.68
- LIMK1 (LIM domain kinase 1): biochemical pActivity 6.15
- LIMK2 (LIM domain kinase 2): biochemical pActivity 5.42
- LYN (LYN proto-oncogene, Src family tyrosine kinase): biochemical pActivity 6.33
- MAP3K1 (mitogen-activated protein kinase kinase kinase 1): biochemical pActivity 6.29
- MAP4K1 (mitogen-activated protein kinase kinase kinase kinase 1): biochemical pActivity 6.71
- MAP4K2 (mitogen-activated protein kinase kinase kinase kinase 2): biochemical pActivity 6.59
- MAP4K3 (mitogen-activated protein kinase kinase kinase kinase 3): biochemical pActivity 5.92
- MAP4K4 (mitogen-activated protein kinase kinase kinase kinase 4): biochemical pActivity 4.2
- MAP4K5 (mitogen-activated protein kinase kinase kinase kinase 5): biochemical pActivity 6.14
- MAPK7 (mitogen-activated protein kinase 7): biochemical pActivity 6.37
- MARK2 (microtubule affinity regulating kinase 2): biochemical pActivity 6.44
- MARK3 (microtubule affinity regulating kinase 3): biochemical pActivity 6.44
- MARK4 (microtubule affinity regulating kinase 4): biochemical pActivity 6.63
- MELK (maternal embryonic leucine zipper kinase): biochemical pActivity 4.52
- NEK9 (NIMA related kinase 9): biochemical pActivity 5.69
- NTRK1 (neurotrophic receptor tyrosine kinase 1): biochemical pActivity 6.82
- NUAK2 (NUAK family kinase 2): biochemical pActivity 7.6
- PHKG2 (phosphorylase kinase catalytic subunit gamma 2): biochemical pActivity 5.12
- PLK1 (polo like kinase 1): biochemical pActivity 5.46
- PLK4 (polo like kinase 4): biochemical pActivity 8.3
- PRKAA1 (protein kinase AMP-activated catalytic subunit alpha 1): biochemical pActivity 7.16
- PRKAG1 (protein kinase AMP-activated non-catalytic subunit gamma 1): biochemical pActivity 7.1
- PRKAG2 (protein kinase AMP-activated non-catalytic subunit gamma 2): biochemical pActivity 7.03
- PRKD2 (protein kinase D2): biochemical pActivity 4.98
- PTK2 (protein tyrosine kinase 2): biochemical pActivity 7.48
- PTK2B (protein tyrosine kinase 2 beta): biochemical pActivity 7.3
- RET (ret proto-oncogene): biochemical pActivity 7.86
- SIK2 (salt inducible kinase 2): biochemical pActivity 5.9
- SLK (STE20 like kinase): inhibitor; biochemical pActivity 6.21
- SRC (SRC proto-oncogene, non-receptor tyrosine kinase): biochemical pActivity 7.28
- STK10 (serine/threonine kinase 10): biochemical pActivity 5.51
- STK16 (serine/threonine kinase 16): biochemical pActivity 5.08
- STK26 (serine/threonine kinase 26): biochemical pActivity 5.95
- STK3 (serine/threonine kinase 3): biochemical pActivity 5.68
- STK4 (serine/threonine kinase 4): biochemical pActivity 6.2
- SYK (spleen associated tyrosine kinase): biochemical pActivity 5.28
- TEC (tec protein tyrosine kinase): biochemical pActivity 5.94
- TGFBR1 (transforming growth factor beta receptor 1): biochemical pActivity 5.71
- TGFBR2 (transforming growth factor beta receptor 2): biochemical pActivity 6.06
- TNK1 (tyrosine kinase non receptor 1): biochemical pActivity 7.31
- TNK2 (tyrosine kinase non receptor 2): biochemical pActivity 7.23
- TTK (TTK protein kinase): cellular pActivity 5.91
- YES1 (YES proto-oncogene 1, Src family tyrosine kinase): biochemical pActivity 7.26
